all-trans-retinyl-ester hydrolase, 11-cis retinol forming activity
Danio rerio, Gene Ontology annotations

Catalysis of the reaction: H2O + all-trans-retinyl ester = 11-cis-retinol + fatty acid.

Identifier: GO:0052885
Parent terms: is a carboxylic ester hydrolase activity
Aspect: molecular function
Evidence codes: EXP inferred from experiment; IBA biological aspect of ancestor; IEA electronic annotation; ISS sequence or structural similarity

Genes annotated directly (3):
- rpe65a (retinoid isomerohydrolase RPE65 a): enables, ISS; IBA; IEA
- rpe65c (retinoid isomerohydrolase RPE65 c): enables, EXP PMID:21676174; IBA; IEA
- rpe65b (retinoid isomerohydrolase RPE65 b): enables, IBA
